GO term: replication fork arrest at rDNA repeats
Species: Saccharomyces cerevisiae S288C
Database: Gene Ontology annotations
Description: A process that impedes the progress of the DNA replication fork at natural replication fork pausing sites within the eukaryotic rDNA repeat spacer.
Identifier: GO:0031582
Synonyms: replication fork arrest at ribosomal DNA repeats; replication fork blocking at rDNA repeats
Parent terms: is a maintenance of rDNA; is a replication fork arrest
Aspect: biological process
Evidence codes: IMP mutant phenotype

Genes annotated directly (1):
- FOB1 (replication fork barrier binding protein FOB1): involved in, IMP PMID:26951198
